Organism: Mus musculus
Source: Gene Ontology annotations
Aspect: biological process
Evidence codes: IBA biological aspect of ancestor; IEA electronic annotation; IMP mutant phenotype; ISO sequence orthology; ISS sequence or structural similarity

Genes annotated directly (6):
- Csad (cysteine sulfinic acid decarboxylase): acts upstream of or within, IMP PMID:24639894 | involved in, ISS; IBA; IEA; ISO
- Fmo3 (flavin containing monooxygenase 3): involved in, IBA; IEA; ISO
- Fmo1 (flavin containing monooxygenase 1): involved in, IMP PMID:32156684; IBA; IEA; ISO
- Fmo6 (flavin containing monooxygenase 6): involved in, IBA
- Cdo1 (cysteine dioxygenase 1, cytosolic): involved in, IMP PMID:21693692; IEA; ISO
- Ado (2-aminoethanethiol dioxygenase): involved in, IMP PMID:37630723

GO term: taurine biosynthetic process
The chemical reactions and pathways resulting in the formation of taurine (2-aminoethanesulfonic acid), a sulphur-containing amino acid derivative important in the metabolism of fats.
Identifier: GO:0042412
Synonyms: taurine anabolism; taurine biosynthesis; taurine formation; taurine synthesis
Parent terms: is a taurine metabolic process; is a alkanesulfonate biosynthetic process
